Organism: Homo sapiens
Source: miEAA, miRWalk GO mature

microRNAs (11):
hsa-let-7b-5p, hsa-let-7e-5p, hsa-miR-16-5p, hsa-miR-192-5p, hsa-miR-197-3p, hsa-miR-26b-5p, hsa-miR-30a-5p, hsa-miR-34a-5p, hsa-miR-361-5p, hsa-miR-375-3p, hsa-miR-769-5p

microRNA set: GO0032543 mitochondrial translation
